# Nocturia

Organism: Homo sapiens
Source: Rat Genome Database disease ontology annotations
Evidence codes: IAGP association of genotype and phenotype

Frequent URINATION at night that interrupts sleep. It is often associated with outflow obstruction, DIABETES MELLITUS, or bladder inflammation (CYSTITIS).

Genes annotated directly (1):
- KCNA1 (potassium voltage-gated channel subfamily A member 1): IAGP from ClinVar PMID:28492532

Identifier: DOID:9001653
Synonyms: Nycturia
Parent terms: is a Lower Urinary Tract Symptoms
